phloem development
Arabidopsis thaliana, Gene Ontology annotations

The formation of the principal food-conducting tissue of a vascular plant.

Identifier: GO:0010088
Synonyms: phloem histogenesis
Parent terms: is a phloem or xylem histogenesis
Child terms with annotated genes: sieve cell differentiation (2)
Aspect: biological process
Evidence codes: IBA biological aspect of ancestor; IDA direct assay; IEA electronic annotation; IGI genetic interaction; IMP mutant phenotype

Genes annotated directly (36):
- APL (Homeodomain-like superfamily protein): acts upstream of or within, IMP PMID:14614507 | involved in, IBA
- AT1G67790 (sieve element occlusion protein): involved in, IEA
- AT2G23950 (Leucine-rich repeat protein kinase family protein): acts upstream of or within, IMP PMID:29789310
- AT2G38070 (LOW protein: UPF0503-like protein, putative (DUF740)): acts upstream of or within, IGI with OPS PMID:28877333
- AT3G01300 (Protein kinase superfamily protein): acts upstream of or within negative effect, IMP PMID:34935965
- AT3G12730 (Homeodomain-like superfamily protein): involved in, IBA
- AT3G15380 (Plasma-membrane choline transporter family protein): acts upstream of or within, IMP PMID:25008948
- AT3G28690 (Protein kinase superfamily protein): acts upstream of or within negative effect, IMP PMID:34935965
- AT5G01170 (hypothetical protein (DUF740)): involved in, IMP PMID:28652362
- AT5G15080 (Protein kinase superfamily protein): acts upstream of or within negative effect, IMP PMID:34935965
- BAM3 (Leucine-rich receptor-like protein kinase family protein): involved in, IMP PMID:28607033
- BRX (DZC (Disease resistance/zinc finger/chromosome condensation-like region) domain containing protein): involved in, IMP PMID:23882276; IMP PMID:28652362
- CLE10 (CLAVATA3/ESR-RELATED 10): involved in, IDA PMID:28607033
- CLE11 (CLAVATA3/ESR-RELATED 11): involved in, IDA PMID:28607033
- CLE13 (CLAVATA3/ESR-RELATED 13): involved in, IDA PMID:28607033
- CLE14 (CLAVATA3/ESR-RELATED 14): involved in, IDA PMID:28607033
- CLE16 (CLAVATA3/ESR-RELATED 16): involved in, IDA PMID:28607033; IBA
- CLE17 (CLAVATA3/ESR-RELATED 17): involved in, IDA PMID:28607033; IBA
- CLE18 (CLAVATA3/ESR-RELATED 18): involved in, IDA PMID:28607033
- CLE20 (CLAVATA3/ESR-RELATED 20): involved in, IDA PMID:28607033; IBA
- CLE21 (CLAVATA3/ESR-RELATED 21): involved in, IDA PMID:28607033; IBA
- CLE22 (CLAVATA3/ESR-RELATED 22): involved in, IBA
- CLE25 (CLAVATA3/ESR-RELATED 25): involved in, IDA PMID:28607033
- CLE26 (CLAVATA3/ESR-RELATED 26): involved in, IDA PMID:28607033
- CLE40 (CLAVATA3/ESR-RELATED 40): involved in, IDA PMID:28607033
- CLE41 (CLAVATA3/ESR-RELATED 41): involved in, IDA PMID:28607033
- CLE44 (CLAVATA3/ESR-RELATED 44): involved in, IDA PMID:28607033
- CLE45 (CLAVATA3/ESR-RELATED 45): involved in, IMP PMID:25049386; IDA PMID:28607033
- CLE8 (CLAVATA3/ESR-RELATED 8): involved in, IDA PMID:28607033
- CLE9 (CLAVATA3/ESR-RELATED 9): involved in, IDA PMID:28607033
- CLV2 (Leucine-rich repeat (LRR) family protein): involved in, IMP PMID:28607033
- CRN (Protein kinase superfamily protein): involved in, IMP PMID:28607033
- DAR2 (DA1-related protein 2): acts upstream of or within, IMP PMID:21749503
- OPS (LOW protein: UPF0503-like protein, putative (DUF740)): acts upstream of or within, IMP PMID:22395740 | involved in, IMP PMID:23882276; IMP PMID:28652362
- SEOa (sieve element occlusion protein): involved in, IMP PMID:22470058; IEA; IBA
- SEOR1 (sieve element occlusion amino-terminus protein): involved in, IMP PMID:22470058; IEA; IBA

Further genes annotated to more specific terms (1):
AT2G44830
